Gene set: Acute Pulmonary Thromboembolism
Species: Homo sapiens
Database: Harmonizome dataset DisGeNET Gene-Disease Associations
Link: https://www.disgenet.org/browser/0/1/0/C3873363
Set type: disease
Association: gene-disease associations curated from genetic association studies
Measurement: genetic association by data aggregation from genome-wide association and other genetic association studies

Genes (15):
ACE, AHSA1, AIMP2, AVP, CCL2, CRK, GRAP2, GSN, MAPK1, MAPK14, NOS3, POLDIP2, RNF19A, TNF, TNNI3
